Bacillus cereus AH187: curated Gene Ontology annotations
Source: UniProt-GOA
Evidence codes: ISS sequence or structural similarity

glycerol metabolic process (biological process, GO:0006071)
- glpK (Glycerol kinase): involved in, ISS

glycerol kinase activity (molecular function, GO:0004370)
- glpK: enables, ISS
